Organism: Homo sapiens
Source: Human Protein Atlas

Genes (243):
- HOXA11: (tissue enhanced, 52.4 nTPM)
- KRT24: (group enriched, 43.7 nTPM)
- EPHX3: (group enriched, 26.2 nTPM)
- TMPRSS11F: (group enriched, 4.9 nTPM)
- LCE3D: (tissue enhanced, 238.1 nTPM)
- C6orf15: (group enriched, 5.2 nTPM)
- DSG3: (tissue enhanced, 93.0 nTPM)
- SFRP4: (tissue enhanced, 582.1 nTPM)
- SERPINB12: (group enriched, 24.1 nTPM)
- COLEC12: (tissue enhanced, 25.9 nTPM)
- ST6GALNAC1: (tissue enhanced, 57.5 nTPM)
- CSTA (cystatin A): (tissue enhanced, 1354.2 nTPM)
- PINX1: (tissue enhanced, 1.6 nTPM)
- PLK5: (tissue enhanced, 8.9 nTPM)
- PHF21B (PHD finger protein 21B): (tissue enhanced, 8.4 nTPM)
- COL1A1: (tissue enhanced, 1248.6 nTPM)
- ADAMTS19: (tissue enhanced, 9.5 nTPM)
- GJB6: (tissue enhanced, 159.8 nTPM)
- LCE3E: (tissue enhanced, 54.8 nTPM)
- PGLYRP4: (group enriched, 9.9 nTPM)
- FABP5: (tissue enhanced, 2768.1 nTPM)
- S100A7A: (group enriched, 6.5 nTPM)
- PI3: (tissue enhanced, 1450.9 nTPM)
- HPSE2: (tissue enhanced, 29.6 nTPM)
- SLPI: (group enriched, 26260.0 nTPM)
- BMPR1B: (tissue enhanced, 23.2 nTPM)
- RNF39: (tissue enhanced, 22.1 nTPM)
- LHFPL7: (tissue enhanced, 2.5 nTPM)
- TFF3: (group enriched, 434.3 nTPM)
- EDN2: (tissue enhanced, 29.8 nTPM)
- SCGB2A1: (group enriched, 1903.4 nTPM)
- SLC5A8: (group enriched, 19.0 nTPM)
- CLDN17: (group enriched, 6.4 nTPM)
- MEX3B: (group enriched, 12.4 nTPM)
- FGFBP1: (tissue enhanced, 126.2 nTPM)
- RNF223: (group enriched, 11.1 nTPM)
- COL3A1: (tissue enhanced, 2222.3 nTPM)
- RGPD1: (group enriched, 8.0 nTPM)
- SALL3: (group enriched, 2.2 nTPM)
- KLK10: (group enriched, 45.7 nTPM)
- DKK1: (tissue enhanced, 31.9 nTPM)
- GJB2: (group enriched, 418.8 nTPM)
- NECTIN4: (group enriched, 40.7 nTPM)
- SHISA6: (tissue enhanced, 15.8 nTPM)
- TTC22: (tissue enhanced, 38.0 nTPM)
- CLIC3: (group enriched, 139.3 nTPM)
- GLI1: (tissue enhanced, 10.4 nTPM)
- HES2: (tissue enhanced, 17.6 nTPM)
- FOXL2NB: (tissue enhanced, 21.4 nTPM)
- KCNG1: (tissue enhanced, 49.5 nTPM)
- RNF225: (tissue enhanced, 2.6 nTPM)
- CRCT1: (tissue enhanced, 641.4 nTPM)
- IVL: (group enriched, 195.7 nTPM)
- KRT6B: (tissue enhanced, 341.3 nTPM)
- CRABP2: (group enriched, 567.4 nTPM)
- SNCAIP: (tissue enhanced, 16.1 nTPM)
- TP53AIP1: (group enriched, 14.7 nTPM)
- REM1: (tissue enhanced, 22.6 nTPM)
- CHST6: (tissue enhanced, 8.9 nTPM)
- MSX1: (group enriched, 49.4 nTPM)
- SORD: (tissue enhanced, 161.0 nTPM)
- S100A9: (group enriched, 13503.3 nTPM)
- MPPED2: (tissue enhanced, 23.0 nTPM)
- SACK1C: (group enriched, 10.3 nTPM)
- TMPRSS11D (transmembrane serine protease 11D): (tissue enhanced, 67.8 nTPM)
- ENPP3: (tissue enhanced, 30.3 nTPM)
- CYP4X1: (tissue enhanced, 34.9 nTPM)
- WNT16: (group enriched, 6.4 nTPM)
- SLURP2: (tissue enhanced, 196.5 nTPM)
- ASIC2: (group enriched, 5.5 nTPM)
- COL5A1: (tissue enhanced, 144.7 nTPM)
- MUC16: (group enriched, 15.0 nTPM)
- COL1A2: (tissue enhanced, 1633.0 nTPM)
- ESR1: (tissue enhanced, 80.7 nTPM)
- ANO4: (tissue enhanced, 7.2 nTPM)
- SPINK5: (group enriched, 538.7 nTPM)
- KLK12: (group enriched, 25.1 nTPM)
- EMX2: (tissue enhanced, 64.0 nTPM)
- SCGB1D2: (group enriched, 3767.2 nTPM)
- TPRG1: (tissue enhanced, 28.2 nTPM)
- IL20RB: (group enriched, 58.4 nTPM)
- SP5: (tissue enhanced, 6.0 nTPM)
- RAET1L (retinoic acid early transcript 1L): (group enriched, 11.9 nTPM)
- MAS1L: (tissue enhanced, 2.9 nTPM)
- WFDC2: (tissue enhanced, 4905.6 nTPM)
- GALNT6: (tissue enhanced, 30.2 nTPM)
- SERPINB3: (group enriched, 584.0 nTPM)
- COL27A1: (tissue enhanced, 113.0 nTPM)
- HOXA13 (homeobox A13): (tissue enhanced, 21.0 nTPM)
- LYPD3: (tissue enhanced, 347.9 nTPM)
- PRSS27: (group enriched, 101.3 nTPM)
- LRRC4B: (tissue enhanced, 35.5 nTPM)
- ENSG00000283321: (group enriched, 7.9 nTPM)
- RSPO1: (tissue enhanced, 23.4 nTPM)
- HTR2B: (tissue enhanced, 20.2 nTPM)
- BPIFB1: (group enriched, 532.0 nTPM)
- EDN3: (tissue enhanced, 47.1 nTPM)
- CLCA2: (tissue enhanced, 43.0 nTPM)
- KLK13: (tissue enhanced, 145.2 nTPM)
- MAL: (tissue enhanced, 687.1 nTPM)
- ISL2: (tissue enhanced, 2.5 nTPM)
- PRSS23: (tissue enhanced, 233.3 nTPM)
- RAET1E: (tissue enhanced, 14.5 nTPM)
- CRNN: (tissue enhanced, 1338.6 nTPM)
- TCF23 (transcription factor 23): (group enriched, 14.3 nTPM)
- A2ML1 (alpha-2-macroglobulin like 1): (tissue enhanced, 188.5 nTPM)
- PLEKHS1: (group enriched, 46.2 nTPM)
- TMPRSS11B (transmembrane serine protease 11B): (tissue enhanced, 105.8 nTPM)
- GABRQ: (group enriched, 7.2 nTPM)
- LY6D: (tissue enhanced, 497.8 nTPM)
- SDK2: (tissue enhanced, 5.2 nTPM)
- KRT13: (tissue enhanced, 11736.9 nTPM)
- HOXA10: (tissue enhanced, 44.8 nTPM)
- FAM25G: (group enriched, 11.6 nTPM)
- DIO2: (tissue enhanced, 153.7 nTPM)
- EYA2: (tissue enhanced, 52.3 nTPM)
- ASRGL1 (asparaginase and isoaspartyl peptidase 1): (tissue enhanced, 114.4 nTPM)
- ERN2: (group enriched, 18.3 nTPM)
- SCGB1D1: (tissue enhanced, 1.1 nTPM)
- PLA2G3: (group enriched, 5.0 nTPM)
- S100A8: (tissue enhanced, 14477.9 nTPM)
- DEFB4A: (tissue enhanced, 72.0 nTPM)
- IL17RB: (group enriched, 16.9 nTPM)
- IGKV6D-41: (tissue enhanced, 4.4 nTPM)
- OSTN: (tissue enhanced, 1.0 nTPM)
- SLC51B (SLC51 subunit beta): (tissue enhanced, 39.4 nTPM)
- TMC1: (tissue enhanced, 1.0 nTPM)
- GDF7: (tissue enhanced, 9.7 nTPM)
- PGR: (group enriched, 59.9 nTPM)
- RNF222: (tissue enhanced, 4.6 nTPM)
- ENTPD3: (tissue enhanced, 20.1 nTPM)
- NCCRP1: (group enriched, 144.0 nTPM)
- FOXL2: (tissue enhanced, 13.7 nTPM)
- DIO3: (tissue enhanced, 20.8 nTPM)
- HEPHL1: (group enriched, 9.3 nTPM)
- RHEX: (tissue enhanced, 22.9 nTPM)
- SPRR2F: (group enriched, 92.6 nTPM)
- IGHJ6: (group enriched, 128.7 nTPM)
- TMPRSS11E: (tissue enhanced, 115.7 nTPM)
- ADAMTSL5: (tissue enhanced, 31.4 nTPM)
- ALPP: (group enriched, 16.7 nTPM)
- MYOCOS: (tissue enhanced, 5.0 nTPM)
- CTSK: (tissue enhanced, 333.6 nTPM)
- FAM25C: (group enriched, 11.6 nTPM)
- SPRR2A: (tissue enhanced, 1417.8 nTPM)
- PLEKHN1: (tissue enhanced, 23.9 nTPM)
- FAM25A: (tissue enhanced, 200.4 nTPM)
- IL19: (group enriched, 18.7 nTPM)
- MUC21: (tissue enhanced, 170.3 nTPM)
- MAB21L4: (tissue enhanced, 56.3 nTPM)
- SLC15A2: (tissue enhanced, 47.8 nTPM)
- S100A7: (tissue enhanced, 1900.9 nTPM)
- PMEL (premelanosome protein): (tissue enhanced, 31.6 nTPM)
- NUAK2: (tissue enhanced, 37.5 nTPM)
- ALOX12: (tissue enhanced, 78.6 nTPM)
- ANKFN1: (tissue enhanced, 8.3 nTPM)
- CACNA1G: (tissue enhanced, 8.2 nTPM)
- STRA6: (tissue enhanced, 22.3 nTPM)
- CNFN: (tissue enhanced, 1123.8 nTPM)
- CALML3: (tissue enhanced, 307.0 nTPM)
- SPON2: (tissue enhanced, 186.3 nTPM)
- HOXD13 (homeobox D13): (group enriched, 11.8 nTPM)
- NT5E: (tissue enhanced, 105.8 nTPM)
- MMP11: (group enriched, 87.0 nTPM)
- CRYBG2: (group enriched, 19.0 nTPM)
- TMEM260: (tissue enhanced, 37.3 nTPM)
- KRT6A: (group enriched, 5174.7 nTPM)
- SPRR3 (small proline rich protein 3): (tissue enhanced, 5402.3 nTPM)
- PLA2G4D: (group enriched, 14.6 nTPM)
- TMEM119: (tissue enhanced, 57.2 nTPM)
- ADRA2C (adrenoceptor alpha 2C): (tissue enhanced, 60.5 nTPM)
- CXCL1: (tissue enhanced, 95.8 nTPM)
- EVPL: (tissue enhanced, 90.8 nTPM)
- SPINK7: (group enriched, 517.3 nTPM)
- SBSN: (tissue enhanced, 628.8 nTPM)
- CXCL3: (tissue enhanced, 19.4 nTPM)
- LRFN5: (tissue enhanced, 9.0 nTPM)
- IL36G: (group enriched, 10.8 nTPM)
- PTCH1: (tissue enhanced, 34.5 nTPM)
- SERPINB4: (group enriched, 149.2 nTPM)
- TRH: (group enriched, 24.5 nTPM)
- HOXD11: (tissue enhanced, 3.4 nTPM)
- TMPRSS11A: (group enriched, 33.6 nTPM)
- AGR2: (tissue enhanced, 600.4 nTPM)
- KRTDAP: (tissue enhanced, 1599.0 nTPM)
- KRT16: (tissue enhanced, 437.0 nTPM)
- EVPLL: (tissue enhanced, 7.3 nTPM)
- GPR22: (tissue enhanced, 2.3 nTPM)
- MASP1: (tissue enhanced, 100.9 nTPM)
- ADAM33: (tissue enhanced, 121.2 nTPM)
- OSR2: (tissue enhanced, 149.8 nTPM)
- KRT5: (group enriched, 2249.7 nTPM)
- SLC18A2 (solute carrier family 18 member A2): (tissue enhanced, 28.1 nTPM)
- LEFTY2: (tissue enhanced, 89.0 nTPM)
- SCGB1D4: (group enriched, 49.3 nTPM)
- RHCG: (group enriched, 1080.1 nTPM)
- LGALS7: (tissue enhanced, 331.6 nTPM)
- GLYATL2: (tissue enhanced, 18.7 nTPM)
- ENDOU: (tissue enhanced, 23.2 nTPM)
- TWIST2: (tissue enhanced, 81.7 nTPM)
- PI16: (tissue enhanced, 131.9 nTPM)
- SCGB3A1: (group enriched, 253.4 nTPM)
- TRAJ26: (tissue enhanced, 4.0 nTPM)
- SPRR1A: (tissue enhanced, 1194.2 nTPM)
- SPRR2B: (tissue enhanced, 44.1 nTPM)
- PERP: (group enriched, 309.5 nTPM)
- KLK9: (tissue enhanced, 6.4 nTPM)
- KRT6C: (tissue enhanced, 482.5 nTPM)
- DKK2: (tissue enhanced, 14.2 nTPM)
- IHH: (group enriched, 4.6 nTPM)
- SPRR2D: (tissue enhanced, 746.0 nTPM)
- KLK8: (group enriched, 41.5 nTPM)
- HOXD10: (tissue enhanced, 20.7 nTPM)
- SPRR1B: (tissue enhanced, 1541.1 nTPM)
- MXRA5: (tissue enhanced, 32.8 nTPM)
- CCN5: (tissue enhanced, 365.6 nTPM)
- THSD4: (tissue enhanced, 67.4 nTPM)
- BPIFA1: (tissue enhanced, 5.8 nTPM)
- NPAS3: (tissue enhanced, 5.7 nTPM)
- IGFBP5: (tissue enhanced, 1401.0 nTPM)
- SDR9C7: (tissue enhanced, 20.7 nTPM)
- STX18: (tissue enhanced, 112.8 nTPM)
- BNIPL: (group enriched, 50.4 nTPM)
- SLC46A2: (tissue enhanced, 15.5 nTPM)
- SPINK6: (tissue enhanced, 13.1 nTPM)
- FGF14: (tissue enhanced, 5.5 nTPM)
- PGBD5: (tissue enhanced, 17.0 nTPM)
- ADRA1D: (tissue enhanced, 5.8 nTPM)
- MRGPRE: (tissue enhanced, 1.4 nTPM)
- DEFB103A: (tissue enhanced, 4.7 nTPM)
- COL24A1: (tissue enhanced, 6.6 nTPM)
- PRR15: (tissue enhanced, 58.9 nTPM)
- SULT2B1: (tissue enhanced, 105.9 nTPM)
- GPR78: (group enriched, 2.0 nTPM)
- SMCO3: (tissue enhanced, 3.2 nTPM)
- TMEM40: (group enriched, 55.3 nTPM)
- PPL: (tissue enhanced, 218.4 nTPM)
- NXNL2: (tissue enhanced, 9.6 nTPM)
- HOXD9 (homeobox D9): (tissue enhanced, 41.1 nTPM)
- SERPINB13: (group enriched, 88.0 nTPM)
- GPR15LG: (group enriched, 94.1 nTPM)
- ISLR: (tissue enhanced, 214.1 nTPM)
- FOXI2: (tissue enhanced, 1.6 nTPM)

Gene class: Elevated expression in cervix (tissue)
